hereditary antithrombin deficiency
Homo sapiens, GenCC gene-disease validity submissions

Identifier: MONDO:0013144

Genes (1):
- SERPINC1 (serpin family C member 1): limited (autosomal recessive, Ambry Genetics); definitive (autosomal dominant, Ambry Genetics); definitive (semidominant, ClinGen) PMID:4738234 PMID:6582486; strong (autosomal dominant, Genomics England PanelApp); 5 more
